Idiopathic Generalized Epilepsy
Homo sapiens, Alliance of Genome Resources disease annotations

This s a type of epilepsy where seizures originate from both sides of the brain simultaneously, with no identifiable structural abnormality. It is characterized by generalized seizures, including absence, myoclonic, and generalized tonic-clonic seizures. IGE is often considered genetic, with a predisposition to seizures due to genetic factors.

Identifier: DOID:9009315
Synonyms: EIG; genetic generalized epilepsy; primary generalized epilepsy
Parent terms: is a generalized epilepsy
Child terms with annotated genes: generalized epilepsy with febrile seizures plus (16); myoclonic-atonic epilepsy (10); idiopathic generalized epilepsy 20 (1)
Evidence codes: IAGP association of genotype and phenotype; IEA electronic annotation

Associated genes (5):
- CACNA1A (calcium voltage-gated channel subunit alpha1 A): implicated, IAGP PMID:11342703
- NAPA (NSF attachment protein alpha): implicated via orthology, IEA based on Napa (Rno)
- CACNB4 (calcium voltage-gated channel auxiliary subunit beta 4): implicated, IAGP; IAGP PMID:10762541
- GABRA1 (gamma-aminobutyric acid type A receptor subunit alpha1): implicated via orthology, IEA based on Gabra1 (Mmu)
- DNM1 (dynamin 1): implicated via orthology, IEA based on Dnm1 (Mmu)

Associated genes: implicated, IAGP (7):
- CASR (calcium sensing receptor)
- HCN4 (hyperpolarization activated cyclic nucleotide gated potassium channel 4)
- KCNMA1 (potassium calcium-activated channel subfamily M alpha 1)
- RORB (RAR related orphan receptor B)
- SLC12A5 (solute carrier family 12 member 5)
- SLC2A1 (solute carrier family 2 member 1)
- USP25 (ubiquitin specific peptidase 25)

Further genes annotated to more specific terms (27):
FMR1, SCN10A, HCN1, SLC32A1, GABRD, SCN1A, SLC6A1, SCN1B, SCN3A, CHD2, SLC25A10, ROBO1, SCN9A, ROBO2, STX1B, VARS2, GABRG2, SCN11A, SCN4A, SCN5A, ZFHX3, VARS1, ROBO3, SCN8A, TBC1D24,
SCN2A, SCN7A
